brca1
Homo sapiens, Harmonizome dataset Phosphosite Textmining Biological Term Annotations

breast cancer 1, early onset. This gene encodes a nuclear phosphoprotein that plays a role in maintaining genomic stability, and it also acts as a tumor suppressor. The encoded protein combines with other tumor suppressors, DNA damage sensors, and signal transducers to form a large multi-subunit protein complex known as the BRCA1-associated genome surveillance complex (BASC). This gene product associates with RNA polymerase II, and through the C-terminal domain, also interacts with histone deacetylase complexes. This protein thus plays a role in transcription, DNA repair of double-stranded breaks, and recombination. Mutations in this gene are responsible for approximately 40% of inherited breast cancers and more than 80% of inherited breast and ovarian cancers. Alternative splicing plays a role in modulating the subcellular localization and physiological function of this gene. Many alternatively spliced transcript variants, some of which are disease-associated mutations, have been described for this gene, but the full-length natures of only some of these variants has been described. A related pseudogene, which is also located on chromosome 17, has been identified. [provided by RefSeq, May 2009] (NCBI Entrez Gene Database, 672)

Set type: biological term
Association: protein-biological term associations by occurrence of biological term in abstracts of publications describing phosphosite on protein
Measurement: association by text-mining

Genes (47):
- RASSF1 (Ras association domain family member 1)
- RBCK1 (RANBP2-type and C3HC4-type zinc finger containing 1)
- EIF4EBP1 (eukaryotic translation initiation factor 4E binding protein 1)
- CFL1 (cofilin 1)
- H3C1 (H3 clustered histone 1)
- JUN (Jun proto-oncogene, AP-1 transcription factor subunit)
- STAT1 (signal transducer and activator of transcription 1)
- ATM (ATM serine/threonine kinase)
- LIMK2 (LIM domain kinase 2)
- ACACA (acetyl-CoA carboxylase alpha)
- CHEK1 (checkpoint kinase 1)
- MAPK3 (mitogen-activated protein kinase 3)
- MCM2 (minichromosome maintenance complex component 2)
- HORMAD1 (HORMA domain containing 1)
- RAD52 (RAD52 DNA repair protein)
- MLH1 (mutL homolog 1)
- CDK1 (cyclin dependent kinase 1)
- CHEK2 (checkpoint kinase 2)
- ATRIP (ATR interacting protein)
- POLR2A (RNA polymerase II subunit A)
- ESR1 (estrogen receptor 1)
- PGR (progesterone receptor)
- RPA2 (replication protein A2)
- AKT1 (AKT serine/threonine kinase 1)
- UIMC1 (ubiquitin interaction motif containing 1)
- RPS6 (ribosomal protein S6)
- HERC2 (HECT and RLD domain containing E3 ubiquitin protein ligase 2)
- BARD1 (BRCA1 associated RING domain 1)
- BRIP1 (BRCA1 interacting DNA helicase 1)
- HORMAD2 (HORMA domain containing 2)
- TOPBP1 (DNA topoisomerase II binding protein 1)
- NBN (nibrin)
- BRCA1 (BRCA1 DNA repair associated)
- MDC1 (mediator of DNA damage checkpoint 1)
- MAPK1 (mitogen-activated protein kinase 1)
- TP53BP1 (tumor protein p53 binding protein 1)
- RAD17 (RAD17 checkpoint clamp loader component)
- NPM1 (nucleophosmin 1)
- RELA (RELA proto-oncogene, NF-kB subunit)
- TP53 (tumor protein p53)
- H2AX (H2A.X variant histone)
- CDK2 (cyclin dependent kinase 2)
- MRE11 (MRE11 double strand break repair nuclease)
- WRN (WRN RecQ like helicase)
- SMC1A (structural maintenance of chromosomes 1A)
- RAD9A (RAD9 checkpoint clamp component A)
- RBBP8 (RB binding protein 8, endonuclease)
